GO term: regulation of BMP signaling pathway
Species: Xenopus tropicalis
Database: Gene Ontology annotations
Description: Any process that modulates the frequency, rate or extent of the activity of any BMP receptor signaling pathway.
Identifier: GO:0030510
Synonyms: regulation of BMP signalling pathway; regulation of bone morphogenetic protein signaling pathway; regulation of bone morphogenetic protein signalling pathway
Parent terms: is a regulation of transmembrane receptor protein serine/threonine kinase signaling pathway; is a regulation of cellular response to growth factor stimulus
Regulates: regulates BMP signaling pathway
Child terms with annotated genes: positive regulation of BMP signaling pathway (7); negative regulation of BMP signaling pathway (23)
Aspect: biological process
Evidence codes: IBA biological aspect of ancestor; ISS sequence or structural similarity

Genes annotated directly (1):
- tfap2b (transcription factor AP-2 beta): acts upstream of or within, ISS

Genes annotated directly: involved in, IBA (7):
- fst (follistatin)
- fstl1 (follistatin like 1)
- fstl3 (follistatin like 3)
- fstl5 (follistati like 5)
- rictor (RPTOR independent companion of MTOR, complex 2)
- twsg1 (twisted gastrulation BMP signaling modulator 1)
- twsg2 (twisted gastrulation homolog 2)

Further genes annotated to more specific terms (30):
- ark2c (arkadia (RNF111) C-terminal like ring finger ubiquitin ligase 2C)
- cer1 (cerberus 1, DAN family BMP antagonist)
- chrd (chordin, gene 1)
- chrdl1 (chordin-like 1)
- chrdl2 (chordin like 2)
- elapor2 (endosome-lysosome associated apoptosis and autophagy regulator family member 2)
- fbxl15 (F-box and leucine-rich repeat protein 15)
- fcgbp (Fc gamma binding protein)
- gpr155 (G protein-coupled receptor 155)
- irx1 (iroquois homeobox 1)
- kcp (kielin/chordin-like protein)
- lemd3 (LEM domain containing 3)
- LOC100493184 (IgGFc-binding protein)
- ngly1 (N-glycanase 1)
- nog (noggin)
- nog2 (noggin 2)
- nog4 (noggin 4)
- pou5f3.2 (POU class 5 homeobox 3, gene 2)
- rspo2 (R-spondin 2)
- ski (SKI proto-oncogene)
- skil (SKI-like proto-oncogene)
- skor1 (SKI family transcriptional corepressor 1)
- skor2 (SKI family transcriptional corepressor 2)
- smurf1 (SMAD specific E3 ubiquitin protein ligase 1)
- smurf2 (SMAD specific E3 ubiquitin protein ligase 2)
- sostdc1 (sclerostin domain containing 1)
- spart (spartin)
- vwc2 (von Willebrand factor C domain containing 2)
- vwc2l (von Willebrand factor C domain containing protein 2 like)
- vwc2l.2 (von Willebrand factor C domain-containing protein 2-like, gene 2)
